microRNA: gga-miR-203b-3p
Species: Gallus gallus
Database: miRDB v6.0
Method: targets predicted by MirTarget, scored from 50 to 100; a score above 80 is most likely real

Predicted targets, score 80 to 90 (45):
- ABCG5 (ATP binding cassette subfamily G member 5)
- ASXL3 (additional sex combs like 3, transcriptional regulator)
- CEP128 (centrosomal protein 128)
- CSRP2 (cysteine and glycine rich protein 2)
- DIRC2 (disrupted in renal carcinoma 2)
- DNAJC3 (DnaJ heat shock protein family (Hsp40) member C3)
- EIF5A2 (eukaryotic translation initiation factor 5A2)
- ERBIN (erbb2 interacting protein)
- FST (follistatin)
- GLRX5 (glutaredoxin 5)
- HYAL6 (hyaluronoglucosaminidase 6)
- INPP5A (inositol polyphosphate-5-phosphatase A)
- INSYN2B (inhibitory synaptic factor family member 2B)
- KIF15 (kinesin family member 15)
- LCORL (ligand dependent nuclear receptor corepressor like)
- MAML1 (mastermind like transcriptional coactivator 1)
- MGLL (monoglyceride lipase)
- MIER3 (MIER family member 3)
- MIGA2 (mitoguardin 2)
- MUT (methylmalonyl-CoA mutase)
- NCOA4 (nuclear receptor coactivator 4)
- PANK3 (pantothenate kinase 3)
- POGLUT1 (protein O-glucosyltransferase 1)
- PUM1 (pumilio RNA binding family member 1)
- PXDN (peroxidasin)
- R3HDM1 (R3H domain containing 1)
- RASA2 (RAS p21 protein activator 2)
- RASA3 (RAS p21 protein activator 3)
- RELCH (RAB11 binding and LisH domain, coiled-coil and HEAT repeat containing)
- RIMOC1 (RAB7A interacting MON1-CCZ1 complex subunit 1)
- SH3BGRL (SH3 domain binding glutamate rich protein like)
- SIK3 (SIK family kinase 3)
- SLC6A2 (solute carrier family 6 member 2)
- SLCO1A2 (solute carrier organic anion transporter family member 1A2)
- SPAST (spastin)
- SYT11 (synaptotagmin 11)
- TENT5A (terminal nucleotidyltransferase 5A)
- TXNDC9 (thioredoxin domain containing 9)
- UROS (uroporphyrinogen III synthase)
- USP3 (ubiquitin specific peptidase 3)
- VASH1 (vasohibin 1)
- VASH2 (vasohibin 2)
- VSTM2A (V-set and transmembrane domain containing 2A)
- ZDHHC2 (zinc finger DHHC-type containing 2)
- ZNF423 (zinc finger protein 423)

Predicted targets, score 90 to 100 (20):
KPNA2, MALL, GSAP, KIAA1841, TPD52L1, SCNM1, PHPT1L, MMP1, OPTN, GAMT, KNL1, CLINT1, TNPO1, POU2F1, ONECUT2, LOC101747338, ERN1, ATVR1, MCU, TASOR

Transcript models since retired from RefSeq, score 80 or more (44):
- XM_001233924
- XM_004935199
- XM_004935200
- XM_004936550
- XM_004941414
- XM_015274464
- XM_015275194
- XM_015275765
- XM_015275786
- XM_015277606
- XM_015277608
- XM_015277610
- XM_015278160
- XM_015278765
- XM_015278953
- XM_015279087
- XM_015279888
- XM_015281320
- XM_015282429
- XM_015282611
- XM_015282612
- XM_015282613
- XM_015286653
- XM_015286656
- XM_015288097
- XM_015288228
- XM_015288399
- XM_015289009
- XM_015289010
- XM_015289907
- XM_015289911
- XM_015290127
- XM_015290131
- XM_015290132
- XM_015290133
- XM_015290134
- XM_015291802
- XM_015292400
- XM_015298231
- XM_416173
- XM_416421
- XM_419098
- XM_419890
- XM_422137
